Organism: Homo sapiens
Source: GeneSigDB
Tissue: Mesenchymal Stem Cells
Study organism: Human
Platform: Custom cDNA Array
Source paper: PMID 18318837, Table11

Genes (80):
ABCA12, ABCA3, ABCA6, ABCB1, ABCB11, ABCB4, ABCC11, ABCC2, ABCG5, AC002094.1, APOA1, APOA2, APOB, APOC1, APOC2, APOD, APOE, APOF, APOH, C1QA, C1QB, C2, C3, C4BPA, C4BPB,
C5, C6, C8A, C8B, C9, CFH, CFHR1, CFHR2, CFHR3, CFHR4, CFHR5, COL18A1, COL4A5, COL4A6, CYP19A1, CYP21A2, CYP26A1, CYP2A6, CYP2C8, CYP2J2, CYP39A1, CYP3A4, CYP3A7, CYP4B1, CYP4F11,
CYP4F12, CYP4F3, CYP7B1, CYP8B1, F10, F11, F12, F13B, F2, F5, F7, F9, FABP1, FGA, FGB, FGG, FGL1, LAMA3, LAMA5, LAMC2, LIPC, LIPH, LPL, LRP1B, LRP2,
PLA1A, PLA2G12B, PLA2G2A, PLA2G7, PLCH1

Signature: MesenchymalStemCells_Yamamoto08_83genes
Table 1. Liver function genes that were up-regulated in adipose tissue-derived mesenchymal stem cells (AT-MSC)-Hepa.
